Organism: Mus musculus
Source: TFLink, small- and large-scale evidence (part 4 of 4)

Targets, continued:
Ogfod2, Zfp37, Zc3h4, Cand1, Tufm, Nsun5, Tlr12, Abcf1, Ttc13, Cd40, Zbtb40, Rab15, Rbm7, Nit2, Xpo7, Fam110c, Hes7, Ttc7b, Sfi1, Gpc2, Gm11042, Flacc1, Emilin1, Bsx, Ppp1r14a,
Hgs, Lrig1, Casp9, Trp53inp1, Lrrc27, Nucb1, Pmpca, Rab5c, Slc1a3, Rreb1, Nbas, Pkmyt1, Fam167a, Ptpn2, Zfp788, Tmem19, Ncdn, Rpl7, Kbtbd2, Dhcr7, D16Ertd472e, Rfxap, Ddx50, Gtf2h2, Tmem221,
Gfpt2, Abcc3, Rngtt, Wnt6, Plxdc2, Ppt2, Mrm2, Copb2, Ly9, Smox, Cct7, Nfx1, Znrd2, Ocrl, Ifi205, Bloc1s3, Acot6, Kdm7a, Vps35, Sufu, Csnk1e, Tspo2, Trmt2b, Med19, Hid1,
Itgb1, Mycl, Afg3l2, Spag4, Ush1g, Usp49, Tcof1, Rp2, Glt1d1, Cirsr, Srp19, Slc14a1, Dgat1, Taf15, Sh2d2a, Dok2, Pi4kb, Xrn1, Cars1, Snrpb2, Rgs7bp, Anxa2, Prcc, Pianp, Cxxc1,
Pth1r, Prdm2, Septin6, Ptgfr, Kif1a, Ccdc120, Lzts2, Cox11, Fam114a2, Pif1, Vcf1, Wdr37, Txk, Anapc13, Ct47, Nkain1, Thg1l, Zfp511, Hivep1, Rbbp8, Igfals, Mtmr1, Abcb6, Rps29, Zfyve26,
Tg, Fam169a, Erg, Zc3h14, Mef2b, Prss43, Arhgap23, Frat2, Lemd1, Igf2bp3, Ier3ip1, Mphosph6, Abca1, Zbtb12, Pla2g2c, Map1lc3b, Sqor, Dgcr6, Rsbn1l, Arl6ip6, Chaf1b, Crat, Arhgef9, Rps17, Hsf1,
Ctso, Ms4a6c, Slc23a1, Trav6d-3, Spty2d1, Ttc17, Edc3, Rps6ka2, Nup155, Tmem218, Dctn6, Pithd1, Egfr, Gm5150, Kpna7, Catsperd, Tbr1, Fktn, Actr6, Hspa9, Cep63, Brap, Pmf1, Tgm2, Grb14,
Dusp13, Prex2, Ca9, Cpsf4, Rcc1l, Aldh7a1, Aoc1, Thra, Pkm, Abcg1, Tspo, Msi1, Wsb2, Faim, Cd300lf, Lilrb4a, Zmynd12, Atg4d, Ccdc66, Ankrd37, Exosc4, Gm3336, Ddx55, Stxbp5, Reck,
Nudcd3, Pdhb, Catspere2, Rnf135, Mroh7, Pde8b, Lars2, Nog, Surf1, Sh3pxd2b, Nagk, Zfp318, Fpr2, Siglece, Ermp1, Mtfp1, Dynlt3, Trim9, Trappc10, 3110001I22Rik, Qtrt2, Tor1b, Robo3, Oas1a, Twnk,
Gpbp1l1, Zfp82, Ryr1, Carns1, Tepsin, Nos1ap, Fgfr2, Creb3l2, Mrpl53, Rap2a, Spo11, Desi1, Madd, Pold4, Rbx1, Ccr4, Syt8, Zscan2, Atrn, Marchf2, Med6, Klf13, Hint1, Dtx3l, Wasf2,
Kcmf1, Samm50, Clec2i, Sf1, H2-T10, Ing4, Slc6a19, F830016B08Rik, Fam171a2, Mlana, Yy1, Iqgap3, Cd53, Hsd17b14, Cacna2d1, Adamts6, Cbln1, Zfp677, Mfn1, Neu1, Mettl3, Mrpl23, Trim39, Tuba8, Ankrd54,
Nqo2, Glmn, Ksr1, Stom, Lrrc56, Wdr91, Gria3, Kctd1, Far1, Trpm3, Cgnl1, Scara3, Nsun2, Rnaset2b, Scrn2, Tmem268, Fam120b, Gak, Tbc1d10a, Prkaa2, Rgs6, Ube2d3, Zyg11b, Atp7a, Maf,
Gse1, St8sia4, Hcrtr1, Ticam1, Togaram1, Nkx1-1, Fuom, Zbtb9, Tmf1, Zhx3, Sag, Rassf5, Bsg, Tmem35b, AY074887, Syngr1, Dcakd, Gpkow, Fpr3, Pdik1l, Acvr1c, Copg2, Atp5pb, Mcur1, Rps12,
Tcf7, Kng1, Slc35a5, Sco2, Sppl2a, Ap1s3, Mkks, Cables1, Rapsn, Pclo, Smad2, Ache, Bcas2, Ddx20, Cryab, Igtp, Cep85l, Fem1c, Tll2, Hsd17b11, Cyp46a1, Nrg4, Nfil3, Vps25, Plekhf2,
Fam20a, Efcab11, Fbxo11, Slc25a35, Slc44a1, Nup50, Eci1, Smg5, Acbd4, Dapk1, Cfdp1, Tmsb10, Spint2, Vps29, Adsl, Atg9a, Zfp839, Keap1, Adcy10, Cers1, Apba2, Gli3, Klhdc1, Xpo4, Zyx,
Nup58, Amy1, Zranb2, Tbca, Kl, Nus1, Socs5, Ubr4, Sirt7, Armc7, Kcnab1, Cxcr5, Xk, Zfp950, Gpatch8, Acp1, Zfp574, Acot2, Odad3, Pycr1, Mims1, Ptbp2, Zmynd15, Smg1, Cd248,
Mphosph9, Zfp606, Ercc6l2, Fgf12, Rabl6, Tex15, Smyd3, Tmem156, Ap1g1, Dnajb2, Cdkn1b, Tcaf2, Ctse, Terf2ip, Agtpbp1, AW146154, Slc25a5, Bnip1, Fam117a, Phf2, Gm10392, Begain, Mesd, Cnih1, Slc35f6,
Tmem40, Gpnmb, Pigm, Ly6d, Mgst2, Zfp473, Anp32b, Golm1, Rex1bd, Slc35b3, Rasl10b, Poc5, Cdk5r1, Rabggtb, Tmem64, Cbr3, Crmp1, Riox2, Krabd3, Ciao1, Exoc4, Dhx16, Irf7, Lgals1, Lancl2,
Wdr31, Gabarap, Tmem135, Cbr2, Pank3, Entrep2, Spryd7, Lrmda, Acap3, Lyrm7, Lage3, Klhl17, Zbtb16, Skor1, Hmgn1, Slc22a21, Phf7, Dhx57, Nprl3, Uqcc6, Sars2, Garin3, Pom121, Ddit4l, Meaf6,
Hs3st4, Fkbp1a, Slc39a13, Tert, Smyd4, Magi2, Odad4, Kcnj4, Mia2, Tapbp, Ptma, Max, Pdpk1, Rwdd2b, Pcbd2, Aspscr1, Stab1, Cchcr1, Airim, Slc7a2, Ptk2, Ell, Cpd, Kif19a, Ppcs,
Rab24, Il1r2, Orm2, Eaf2, Mettl15, Tram2, Ptprr, Chuk, Arid5a, Ccdc86, Slc31a1, Atf7ip, Lama1, Gnptg, Stk39, Slc9a5, Bet1, Fam222b, Vps54, Snrnp27, Clspn, Rcan3, Rrm2, Rpl18, 5730522E02Rik,
Ndufb10, Mettl1, C2cd5, Pi4k2a, Gpr171, Ushbp1, Flvcr2, Itpr1, Hsph1, Elp2, Nedd4, Mcm10, Hspa1a, Tnfrsf11b, Tmem41a, Suz12, Bace1, Ctdspl2, Dnajc12, Cenpl, Slc12a4, Ptrhd1, Rag2, Mcu, Nrp1,
Mapre3, Bbs4, Kdm3b, Nme4, Bhlhe40, Capn8, Plekhg1, Pcolce, Heyl, Cnot8, Cpsf1, Dhx33, Gpr162, Tarbp1, Rae1, Smpd3, Ankrd26, Pnp, Zfp354a, Trav1, Psmb10, Zfp91, Dot1l, Rpl21, Rragd,
Clock, Notch3, Stx7, Ccdc80, AU041133, Prg4, Hoxa3, Cyb5d1, Gdf5, Alyref, Bfar, Hhex, F10, Brd4, Abhd6, Naglu, H1f10, Ttc39b, Meis1, Fkbp9, Slc29a2, Psg16, Ccdc54, Matr3, Crtc3,
Oser1, Aarsd1, Itgax, Gpalpp1, Ppp2r2d, Triap1, Foxg1, Dmac2l, Vegfc, Cnpy4, Cenps, Afap1l2, Rcsd1, Noct, Ppfibp2, Atp8a2, Nt5c2, Lag3, Loxl1, Ilf2, Brix1, Tinag, Lsm5, Anapc5, Naip2,
Gimap6, Atp23, Spcs2, Smn1, Pkig, Notch1, Ppfia1, Alg9, Pgls, Zdhhc7, B9d2, Padi6, Hbegf, Asb4, Trav8d-2, Ankrd23, Gpsm3, Mcm7, Fam204a, Mtmr12, Cog1, Pura, Dusp9, Trpm7, 9430015G10Rik,
Gorasp1, Pdcd7, Piezo1, Fbxl20, C1qb, Strn3, Yipf3, Zgpat, Atad2, Slc16a1, Prpf19, Dcdc2b, Dctn1, Mapk14, Egf, Usp20, Irx4, Alg5, Mllt3, Cdc26, Enox2, Slirp, Ralgapa2, Thumpd2, Cenpe,
Mrps31, Zfp729b, Hmbs, Elapor1, Epo, Gnat1, Arhgap45, R3hcc1, Adamts3, Lrrc23, Ube3b, Vwa2, Eif4b, Tsen2, Uprt, Rnf128, Trmt1, Washc5, Txnl4b, Tmem120b, Fn3k, Zbtb25, Gla, Tefm, Ipo5,
2610008E11Rik, Tmem258, Mrpl18, Ext1, Borcs6, Fam221b, Ifng, Tnrc6c, Setd2, H1f8, Fcf1, Trav5-4, Sec61bl, Lonrf2, Rhof, Trim26, Tmem67, Nod2, Slit3, 6030469F06Rik, Rdh14, Atg9b, Ppm1a, B230217C12Rik, Hsd17b12,
Gch1, Afdn, Nkapd1, Cdca7, Neurl1a, Gm49948, Cttnbp2nl, Gsn, Ubap2l, Btbd6, Setd5, Msr1, Stip1, Rhbdf1, Dlk1, Mdga1, Bcam, Rad51c, Pcgf1, Ikbip, Cdkn2c, Slc2a8, Dda1, Adhfe1, Arhgef17,
Stoml1, Zfp661, Smtn, Mrpl3, Kdm3a, Mdn1, Bbof1, Plcg2, Irs1, Dcaf12, Glo1, Tap2, Rgs1, Mrpl34, Setd7, Trpm4, Pex11g, Rigi, Ulbp1, Chrna10, Zscan12, Ccdc85b, Pprc1, Asf1a, Dock8,
Slc35f2, Ephb1, Nbeal2, Lig3, Tet1, Syt10, Jarid2, Olfm5, Anp32a, Hspa5, Ppil3, Rnf157, Reps2, Stbd1, Atp1a2, Dalrd3, Ggt5, Nrg2, Lrrc15, Gtf2h4, Gm8369, Cc2d1b, Ctcf, Emp2, Arhgef12,
Atp1b3, Fam50b, Eif2b2, Ube2m, Mogat2, Lipa, Eri1, Fam114a1, Ssh2, Dhtkd1, Nipsnap3b, Ppp1r9a, Gnai3, Gas1, Slc15a3, Arhgef1, Rpp25l, Sh3bgr, Mindy3, Tk1, Nt5c, Nars1, Rhot2, Scimp, Cacna1d,
Acy1, Il19, Mief1, Nr1h3, Garin5a, Mkrn1, Gpr85, Cyfip1, Ltf, Slc17a5, Cdk2ap1, Vpreb1a, Fbxw2, Gid8, Nipsnap2, Enkd1, Mpc1, Hnrnph2, Ehd3, Adrb2, Nlrc4, Psmb6, Akr1e1, Hk2, Apod,
Cpz, Sfxn5, Mief2, Pym1, Kctd10, Ccdc92b, Pecam1, Ap2m1, Ccl3, Myadml2, Slc35g2, Zfp329, Fgfr1op2, Mtx1, Tead2, Mettl16, Gm4707, Helz, Cd27, Elavl4, Ift70a2, Ube2q2, Cradd, Grin1, Ncapd2,
Slc40a1, Tube1, Gfer, Mgat5, Sec14l1, Spryd3, Il15ra, Rgs7, Get3, Gpr153, Frmd6, Sp4, Zbtb48, Gm10840, Rasl12, Slc7a6, Slc37a1, Zfp663, Lmnb1, Actr5, Pbdc1, Dtx4, Synpo, Plekha5, Nfkbil1,
Maskbp3, Large1, Hectd2, Anxa3, Lrrn4cl, Clec4e, Gm14399, Adpgk, Dnase1l1, Map3k5, Ndst2, Cfap206, Dnpep, Cspg5, Ppfibp1, Fndc10, Hmbox1, Prss55, Gss, Gdf9, Dhrs4, Mif, Kcnh6, Rgs19, Ift22,
Lca5, Apbb3, Ddn, Prpf40b, Slc25a10, Tmem97, Pdxdc1, Xrcc6, Phkg1, Nav2, Dnajc7, Capn10, Scarb1, Agpat1, Osbpl11, Stil, Mospd1, Kdm5d, Nthl1, Ncoa2, Atp11c, Poglut2, Zcchc18, Ift57, Tyw5,
Gpr107, Itprid2, Tmem176a, Rnf103, Mtfr1l, Setd6, P4ha2, Relch, Hmgb2, Zfp768, Gm29094, Epn2, Usp28, Sppl2b, Ak4, Spc25, Rpgrip1l, Tbc1d19, Lrch1, Hmmr, Cc2d2a, Tmem183a, Snx18, Idi1, Rtl6,
Ncf2, Ctsl, Kif11, Coa7, Kat2b, Mrc1, Cep250, Tshz3, Cfap184, Mrpl20, Pofut2, Nfkb1, Tbrg1, Arpc4, Akr1c13, Ascl4, Hdhd3, Nfrkb, Enpp1, Pdcl, Scn5a, Ranbp3, Atp6v0d2, Amdhd2, Tfpi,
Zfp513, Fem1b, Fgf2, Nudt16, Krtcap3, Pqbp1, Ddx19a, Braf, Mpped2, Dnajc10, Ncoa7, Trappc6b, Tpp1, Zmym1, Amer3, Ppp1r3c, Nme1, Kif26b, Ndufaf7, Gtpbp1, Dcst1, Pmepa1, Sh2d1b1, Zfp316, Napb,
Prrc1, Stimate, Pgam1, Prune1, Hoxc5, Slc26a4, Dnmt3a, Ism2, Stxbp5l, Clec4a3, Erlec1, Trim69, Coq8b, Acad11, Tmem192, Mlxip, 4833439L19Rik, Aven, Ube2v2, Rilpl2, Commd10, Phf20, Prpf6, Amz1, Ptgs1,
Mex3a, Ift25, Clec4a1, Rabgef1, Fbxo46, Fam163b, Rxfp1, Traf3ip3, Ndufaf2, Spopl, Plch2, Eya3, Abcd1, Rspo2, Abr, Zfp524, Zfp268, Ubiad1, Nvl, Zfat, Unc13b, Dnajc24, Cul1, Snrpd2, Rasal2,
Shcbp1, Rufy1, Cep104, Smu1, Usp27x, Cks1b, Tradd, Lilra6, Clec12a, Rhobtb1, Maco1, Atox1, Krt15, Fut10, Fis1, Nr2c1, Swi5, Emc3, Ccl24, Irf2bp1, Faf2, Grin3b, Wdfy4, Asnsd1, Etfa,
Erbin, Tpx2, Trir, Psmd5, Ccdc162, Zbed6, Mtf1, Chchd3, Myc, Trav16n, Macir, Wbp2, Naprt, Ankrd27, Slfn2, Adamts17, Cdc7, Heatr5b, Pcdh7, Dus4l, Aoah, H13, Myh1, Cdk11b, Copz1,
Gmfg, Spata20, Cyp1b1, Mcph1, Mapk1ip1, Trim2, Slc27a1, Ap1g2, Gmcl1, Jrk, Ctnnbip1, 4930519P11Rik, Rad54l, Inava, Mettl27, Bcl10, Mrgpra9, Gpn2, Porcn, Plcb3, Cox5a, Exosc7, Calu, Atxn7, Azin2,
Slc6a11, Plpbp, Herc6, Kyat3, Rnase6, Wars2, Lrrc75a, Tmt1a, Fads2, Ablim1, Nrcam, Ccdc15, Zfp90, Rab11fip2, Dcaf6, Mios, Hscb, Mfn2, Gtf2h5, Nudt14, Tmem184b, Slc16a14, 3425401B19Rik, E2f4, Ddx18,
Plvap, Lrrc17, C2cd3, Trim30a, Zcchc24, Slbp, Cited1, Exosc9, Mcm4, Zfand3, Tmem101, Grb2, Ass1, Eif4enif1, Coasy, Jdp2, H2ac13, Stk25, Arl15, Cog7, Fancd2, Gsdme, Tigd3, B230307C23Rik, Med21,
AU040320, Ccdc149, Rasa2, Snrnp70, Gmds, Kalrn, Hp1bp3, Spr, B4galt1, Bag6, Zfp1008, Snrnp48, Nomo1, Kat5, Cyb561d2, Sqstm1, Cer1, Plekhj1, Fanca, Ide, Usp19, Slc39a1, Efemp2, Naa25, Hexim2,
Nfkbiz, Plxnb3, Ostm1, Zfp263, Casp2, Ppp1r12b, Gpr45, Vsir, Paox, Cd1d1, Wdr59, Hapln4, Snx25, Trbj1-1, Coro1a, Zfp180, Pltp, Pgap1, Eva1b, Rhcg, Ccs, Psmd11, Actn3, Ankrd50, Per2,
Tagln, Cyp39a1, Asf1b, Chn1, Eeig1, Scoc, Capn15, Uap1l1, Mettl2, Cbx2, Bdkrb1, Mydgf, Slc10a4, Id1, Ky, Il23a, Mtco1, Tgm1, Caskin2, Pno1, Rims3, Afg2a, Drd2, Nipal1, Lpcat2,
Samd13, Mapda, Evi2b, Pcbp4, Wdr18, Edem3, Cdk15, Golt1b, Mdfic, Atp13a1, Crtap, Iqgap1, Dnajb11, Eif5b, Arhgap28, Tbc1d7, Stat3, P2ry12, Mlx, Ccdc62, Gmfb, Sumf1, Slc27a3, Thap2, Myzap,
Evl, Gas2, Eef1akmt3, Prpf31, Ddx21, Rab39b, Il12rb1, Lin9, Zbtb7b, Rpl27a, Adam5, Cenpo, Slc5a6, Mras, Gbgt1, G2e3, Strbp, Sec22a, Rida, Dnajc15, Kdm8, Wdr76, Eloa, Foxj3, Bach1,
Wdr44, Ccr9, Sapcd2, Katnbl1, Gxylt1, Cables2, G6pdx, Card9, Ptger1, Rnf146, Mgmt, Tbc1d22b, Txndc5, Cfap58, Ets1, E2f8, Cdc40, Plbd1, Mepce, Rmi1, Ccdc25, Ica1l, Mex3b, Fas, Supt7l,
Ube2j2, Proser1, Rnaseh2c, Lrrk1, Ikbkg, Snrpe, Camp, Tlr5, Ift38, Rnf207, Anp32e, Zfp335, Eif4e3, Pex3, Bcas1, Stkld1, Brox, Necab3, Ier2, Smim19, Pkd2l2, Tom1l2, Snip1, Prdm11, Fam120a,
St3gal5, Ndufa13, Cybb, Ndufs8, Cebpd, Cxcl15, Pvalb, Fam89a, Ankrd35, Plod2, Psmc2, Rps19, Slc30a4, Neu3, 2310033P09Rik, Tomm34, Inpp4b, Dsel, Sytl1, Tmem230, Hspb1, Nupr2, App, Hecw2, Sult1a1,
Eif4h, Stk16, Tmem216, Atg4c, Abcb7, Dph7, Erp29, Abhd15, Prmt9, Stox1, Fmnl3, Panx3, B4galt2, Atg101, Pex11b, Mysm1, Rps18, Hdgfl2, Ywhaz, Dse, Xrra1, Ogfrl1, Jkamp, Anln, Rfx3,
Lztr1, Tomm40l, Rps25, Alkbh4, Zfp764, Zfp324, Kcnab2, Zfp784, Gm21974, H2-Q6, Api5, Ighmbp2, Fscn1, Tmem160, Sack1g, Crybb3, Ldlrad4, Epb41l1, Tfb2m, Aacs, Nmral1, Prickle1, Cdv3, Lrrc20, Cmbl,
Noc4l, Trmt10a, Degs1, Rbm12, Itgb3, Sdccag8, Tspyl4, Snap29, Tcam1, Cyba, Fbxo36, Pphln1, Slc35e2, Trim56, Dennd6b, Dnajc22, Dnajc11, Ubxn4, Clip1, Zfp879, Rbm18, Anks1, Cul2, Nudt4, Incenp,
Steap1, Cbfb, Susd3, Gm10762, Tnnt1, Ofcc1, Dnah1, Eapp, Slc35d3, Gmip, Gm5444, Cmtm8, Lrp10, Zfp622, Fbln2, Fbxl6, Ctc1, Tpm2, Haus8, Chmp2a, Rasgef1c, Mterf2, Hoxa5, Smc1a, Nanos1,
Tedc1, Arf3, Poglut1, Sstr2, Ndufb9, Gpr141, Snapc1, Dguok, Tmem131, Mxi1, Rxrg, Dpp3, Sqle, Mrpl14, Tmem120a, Myo1e, Srfbp1, Sack1d, Apoe, Ythdc1, Klc3, Psma7, Gemin7, Gzme, Als2,
Spcs3, Tpt1, Slc38a1, Pomt2, Dnajc28, Gstm2, Slc25a13, Gatad1, Sin3a, Arl8b, St6galnac4, Kpna3, Zfp512b, Matcap1, Iqch, Dstn, Hectd1, Tmco6, Rasgrp3, Vipr2, Pip5k1a, Ano4, Itsn1, Jak1, Tox,
Epc1, Tmem109, Rgs3, Man2b1, Map4k4, Zfp239, Lrrc8b, Med16, Mapre1, Uqcr10, Nadk2, Qtrt1, Brpf3, Arpc5, Bbs7, Nfyc, 9130008F23Rik, Snx6, Phtf1, Bag5, Ppp1r13l, Tgif2, Slc43a2, Hivep2, Rbm26,
Rbm15, Lhfpl5, Dscc1, Tapbpl, Zfp384, Mapk1, Rcor1, Batf3, Npy1r, Zfp101, Rab20, Dcp2, Oaz2, Snrnp25, Rnf7l, Mob3a, Pitx3, Il24, Rbl2, Ppp4c, Khdrbs1, Ist1, Dnajc13, Synj1, Slc35b1,
Brcc3, Trub2, Aar2, Timp2, Irx3, Immp1l, Hemgn, Ggn, Macroh2a1, Ciao2a, Trp53inp2, Clasp1, Pctp, Fam3c, Galnt4, Hsf4, Rfk, Ears2, Gm28051, Mr1, Ypel5, Ndufa10, Tasor2, Bcar3, Prss50,
Popdc2, Tfap2c, Gspt1, Avl9, Ms4a12, F2rl3, Poldip3, Sh3bp1, Thap3, Yod1, Iars2, Rplp2, Gzf1, Cep57, Nlrp1a, Cadm4, Aldh6a1, Fstl3, Golga4, Rplp1, Gba1, Ttc16, Btbd7, Ppil4, BB014433,
Mtnd4l, Ppp1r16a, Setd1a, Gin1, Strip1, She, Wwp2, Wdr89, Slc18a2, Cct5, C1d, Ppp4r4, Hsp90ab1, Akap8l, Ephb3, Cplx3, Zfp974, Susd5, Ovol2, Uchl5, Kcna4, Smurf1, Blk, Tmem217, E130208F15Rik,
Sestd1, Ciz1, Erbb2, Lrrc46, Dbt, Srp14, Socs1, Sac3d1, Cfap36, Col6a5, Tbc1d8, S100a5, Cep20, Ints8, Gbe1, Ptpn4, Igsf9, Taf6l, Cd99l2, Glis3, Rnase4, Xkr8, Ccr1, Ston1, Gnpat,
Raet1e, Lsm12, Eif3k, Ndufa2, Ccdc158, Cfap53, Zfp719, Serpinb1a, Zfr, Rpl4, Mmp8, P4hb, Sgms1, Mst1r, Accs, Acrbp, Upp2, Chchd7, Cpped1, Akr1b10, Ggt7, Mplkip, Rpf1, Foxj2, Letmd1,
Nmnat2, Cops3, Ssrp1, Mrpl45, Zgrf1, Gstp3, Fbxl17, Chpt1, Hras, Sh2d5, Rgsl1, Polr2l, Ino80e, Tlk2, H2bc18, Sra1, Ccbe1, Pmm1, Mylk3, Rps6, Ercc1, Exoc3, Jmjd6, Nppb, Slc75a1,
Pnma8b, Acot4, Nap1l1, Arhgef19, Mcoln1, Acsl4, Aff4, Ptprf, Sash3, Sybu, Stx17, Mfap3l, Yy2, Tpgs1, Mamdc4, Arhgap20, Ipo9, Pisd, Ecpas, Zfp526, H1f5, Sytl3, Duoxa1, Mx1, Manba,
Ss18l2, Fhip2a, Mrpl58, Sfxn4, Smim7, Pak2, Gramd2a, Cux1, Atad3a, Sh2d1a, Clca2, Zfp959, Sos1, Cd2ap, Pwp2, Calml4, Fbxo10, Ifi209, Fmo5, Zup1, F2r, Ttk, Ttl, Tomm40, Lypd1,
Fam135a, Chdh, BC034090, Pla2g2e, 4930550C14Rik, Gm20479, Cmss1, Hspbap1, Tm9sf4, Gata1, Zfp945, Serpinb6b, Sucnr1, Elovl7, Etfrf1, G3bp2, Hmgn5, Scg2, Flcn, Pip5kl1, Hhatl, Pcgf3, Dusp2, Pptc7, Mms19,
Gjc1, Zfp46, Grk6, Frmpd1, Wbp1, Brms1, Zdhhc5, Lin37, Pak4, Apex1, Colec12, Myh9, Klhl33, Actl6b, Hoxa4, Ptprn, Spon1, Cul3, Amigo3, Nol6, Gprasp3, Slc7a6os, Rps28, Xylt2, Socs3,
Hspd1, Samd5, 4930503L19Rik, Rcl1, Rep15, Snu13, Mst1, Opn1sw, Dclk1, Limk1, Rps2, Rab30, Cflar, Gstt3, Eif2d, Zfp617, Zc3h15, Rps5, Ltk, Abraxas2, Azi2, Kcnc1, Rorc, Btn1a1, Gmnn,
Ube4b, Baiap2, Zkscan6, Trpm1, Inpp5k, Ahdc1, Cmip, Pcf11, Necap1, Supt20, Cep89, Klhl26, Cdc42ep2, Kiaa1522, Gpatch4, Nup188, Cacna1g, Srgap3, Cd276, C1rl, Usp22, Cers5, B9d1, Fam13c, Tesk1,
Daglb, Tmem151a, Zfp932, Spsb1, Scgb1a1, Fgd3, Ltbp1, Timp3, Emc9, Rint1, Fam227a, Lhfpl6, Rerg, Sh3gl3, Pabpc1l, Mis18bp1, Tank, Ubn1, Pcdhgc5, Tbl1xr1, Xrcc4, Irak3, Comtd1, Mtarc1, Mecr,
Mrpl47, Zbtb33, Antxr1, Slco1a5, Tbcc, Cebpg, Zg16, Pdcd2l, Gpbp1, Psme3, Zc3hav1l, Zfp9, Rc3h2, Rpl15, Efcab14, Mrpl21, Clcc1, Alcam, Lrrc8a, Sil1, Gm4131, Mdp1, Mrpl32, Dzank1, Gp1ba,
Gcfc2, Klhl21, Siglec1, Pigo, Gps2, Nipbl, Ccdc112, Cds1, Txnip, Map3k1, Glg1, Slfn3, Tigd2, Tsfm, Megf9, Pik3c2a, Fam32a, Mrgpra6, Styxl2, Rif1, Smim3, Aff1, Hlx, Fkbp10, Mpi,
Mcts2, Kansl1, Atpaf2, Ilk, Hnrnpu, Csrp1, Dld, Ppp1r12c, Ighv1-67, Mospd2, Vps11, Pam16, Ly6k, Nsg2, Smim30, Slc30a7, Wdr62, Maf1, Dync2h1, Ube2r2, Ca5b, Sugct, Mob1a, Mrpl9, Cdkl3,
Zfp35, Tuba4a, Gsap, Ppm1d, Ttyh2, Shcbp1l, Slamf9, Hoxd8, Prelid3b, Akt1s1, Exo1, Zfhx2, Tcf4, Calcb, Sema6b, Castor2, Alpk1, Fam3a, Chmp1a, Retreg2, Itpr2, Bard1, Yipf5, Syt14, Cul4a,
Men1, Phf19, Cad, Lrrc25, Ipo8, Plaat3, Camk1d, Foxm1, Tcerg1, Syngap1, Anapc11, Nup85, Drc2, Ror1, Uba1, Gpd1l, Tle2, Ago1, Ddx23, Wdr4, Fam124a, Adam23, Cpne5, Adcy9, Tmem87b,
Emg1, Spta1, Alg2, Ofd1, Echdc1, Tcf25, Zfp846, Fbln5, Wdr25, Clstn1, Tgtp2, Sypl2, Gm20532, Rpl35a, Exoc8, Zfp1003, Lratd2, Cacna1c, Lap3, Mfsd11, Klra5, Ripk4, Afap1l1, Scn1b, Zfp715,
Trmt44, Plpp3, Cbx8, Acot1, Gk, Purb, Ppp1cb, Arhgap19, Fbxo33, Rabepk, Mcub, Zfp362, Git1, Actr1b, Ankrd11, Liat1, Coa3, Pygb, Celsr1, Eda, Egln3, Arfgef1, Ccn3, Lnx2, Tuba1b,
Pdha1, Mier2, Kif18a, Zfp438, Scfd2, Txndc9, Mlh1, Umps, Gm7008, Mettl23, Mtnr1a, Itpripl2, Shprh, Ptgr3, Zfp933, Epha7, Nxpe2, Tubgcp4, Rnf185, Calcrl, Otulinl, Lox, Gm4841, Gatc, Synpo2,
Tmem59l, Cit, Orc1, Cryzl1, Csgalnact1, Dthd1, Msto1, Myof, Rara, Ddx47, Entpd6, Farsb, Cd151, Utp3, Ndufa6, Gpr65, Usp5, Kbtbd7, Zkscan8, Sfmbt1, Pih1d1, Fam193b, Stxbp2, Ctsh, Trmt1l,
Arap3, Otop2, Fibp, Col8a1, Fam20b, Arl16, Arhgap44, Il20rb, Sumo2, Trbv1, Ranbp9, Grhl1, Septin3, Haspin, Dlx4, Vrk2, Cdk5rap2, Trpm5, Dio2, Irak4, Clint1, Wasl, Il12a, Cct6b, Simc1,
Il9r, 9130213A22Rik, Blvra, Cyp2j6, Vipas39, Tbx19, Rabl3, Ywhab, Cacng3, Fkbp7, Mmadhc, Rasgrp4, Shld2, Ldha, Agpat5, Rpe, Zfp462, Clip2, Stx1a, Lrrc73, Cdk5rap3, Gpr39, Kcnj8, Padi2, Pank2,
Rabep2, Uckl1, Mycbp, Slc16a6, Med12l, Oxnad1, Zcrb1, Shld1, Trim13, Zfp772, Xxylt1, Ptrh1, Hddc2, Tnrc6a, Dennd5b, A930004D18Rik, Ppp1ca, Bnip3l, Ctdsp1, Ralbp1, Pcdhgb6, Zfp874b, Cpxm2, Habp4, C1qbp,
Mrps18b, Ntpcr, Pdgfra, Parp10, Snx4, Ddx11, Hmgxb4, Flt3l, Rps15, Stx8, Timeless, Aif1, Ift54, Lipe, Stt3a, Fam50a, S100pbp, Psmd4, Spout1, Pgm1, Kcng3, Pafah1b3, Wdr33, Lyrm4, Armc1,
Necap2, Tsc22d1, Phactr1, Pld3, H2ac4, Tmem86a, Zeb1, Hspa12b, Plag1, Paip2b, Vars1, Metrn, Prr7, Elk4, Sirt2, Ankrd10, Ints14, Agbl5, Prss36, S100a10, Nt5c3, Tns3, Gm10961, Slc29a4, Dr1,
Kif21b, Rusc2, Kiss1r, Tnfrsf11a, Idh3b, Panx1, Nrbf2, Prkd3, Lrrc63, Lpgat1, Acss2, Camk2a, Ino80d, Gdf1, Rps3, Lsm14a, Ccar2, Adprh, Fhod3, Mxd4, Abce1, Acsl1, Ccdc69, Ccn4, Gga1,
Atp1a3, Zfp800, Cast, Chek1, Thsd7b, Vps13c, Pagr1a, Phpt1, Mgrn1, Tmeff1, Rab29, Rnf113a1, Cxcl3, Trib1, P2ry6, Sri, Chd1l, Snx13, Mri1, Grik5, Grid2, Neil3, Trip13, Chrm5, Pfkfb3,
Serpinb5, Fzd2, Celf5, Atp5if1, Smim35, Pter, Utp25, Hprt1, Zfp36, Fbxo43, Zfp954, Dennd1c, Rprd1b, C5ar1, Cox4i2, Uhmk1, Brd2, Eif4g1, Naga, Slc44a5, Clybl, Mien1, Tubgcp2, Hnrnpa3, Slfn5,
Atf2, Ikbkb, Dab1, Myo5b, Sowahb, Rexo5, 2210016L21Rik, Bcl7b, Ebf1, Gemin8, Sec61b, Usp10, Cdk5, Ano10, Cutc, Pelp1, Bcl9, Jmjd1c, Taf1a, Man1c1, Lims2, Tnfaip6, Bmp2k, Pdss1, Dnaaf1,
Col5a1, Unc5c, Slc25a44, Ddx24, Tmem185b, Mrpl40, Dusp12, Kcnu1, Tbc1d9b, Brwd1, Zfp429, Rem1, Nrarp, Cd14, Sertad2, Iqub, Nup205, Arih2, Pcp4, Hoxd13, Dus1l, Srsf11, Ypel4, Camkk1, Pcgf5,
Atp5po, Rundc3a, Dusp18, Adgrg6, Trbv20, Fam98b, Hspg2, Comt, Caml, Dtnbp1, Tnfsf9, Slc30a6, Zfp609, Nedd1, Fxyd5, Map2k2, Engase, Mknk2, Angel1, Gm14410, Mgam, Ube2ql1, Cd37, Zfp696, Dnaja2,
Rere, Tmem270, Syt12, Maoa, Nup93, Zfp109, Mau2, Rtn4ip1, Rttn, Pnrc2, Akip1, Taf8, Masp1, Lrch3, Eif4e2, Prf1, Mtmr10, Msantd1, Gng10, Csf1r, Stpg1, Tasp1, Dnaaf19, Clip4, Mtbp,
Krt7, Ccdc9, Numb, Pttg1ip, Strap, Gm28043, Tmem150a, Rab9, Mab21l3, Lrrcc1, Ndufb7, Cdc42, Pnkp, Zfp790, Calhm6, Mrpl50, Top2a, Cnot6, Znhit1, Pilra, Galk2, Thyn1, Erln, Timcc, Gsto1,
Srrm1, Kat2a, Esco1, Prkacb, Rdh10, Zfhx3, Ntrk2, Rnf44, Dmtn, Gbf1, Armcx1, Snx24, Rsl1, Syp, Acaa2, Naa50, Arhgef6, Zfp946, Dok1, Brip1, Polh, Zc3h12c, Tmem198b, Kctd14, Baz2b,
Akap17b, H2ac6, Slc35a3, Otud3, Chpf, Sh2b2, Dnajb1, Emsy, Ppfia4, Unc119, Smc6, Smad6, Ufd1, Or13a18, Pear1, Rpl6, Srsf7, Zfp212, Ykt6, Prss32, Fgfbp3, Larp6, Polr1has, Sgsm2, Zfp58,
Amacr, Acd, Trav6-4, Dusp22, Metap2, Clnk, Skic8, Dhps, Rsrc1, Cbs, Ddx19b, Zranb3, Srrm2, Ighv1-69, Hinfp, H2ac10, Casp6, Dpf2, Kif21a, Ctbp2, Gga3, Fry, Trav8-1, Lsr, Tlcd2,
Shc3, Sec61g, Aqp9, Rac3, Impa2, Etv3, Rpap3, Tspan13, Dcaf8, Ltbp2, Herpud1, Pcdhgb4, Fkbp15, Haus6, Tent5c, Tex22, Dcaf11, 4930535I16Rik, Pip4p2, Stx3, Tmem47, Zfp68, Mid1, Osbpl6, Osbpl7,
Tha1, Phf10, 2210418O10Rik, Zfp397, Oas1c, Ltb, Mphosph10, Ralgps1, Rpp14, Timm10, Slc16a13, Ccdc186, Ythdf2, Dip2b, Fmo1, Ttc27, Pxylp1, Irgm1, Eif2ak3, Tnfrsf22, Gys1, Pnrc1, Bdp1, Gm17268, Mtmr6,
Niban3, Gask1b, Mtcl1, Gramd1a, Fbll1, Tef, Edn1, Ca7, Pus3, Leng9, Bik, Abcg3, Rad18, Wars1, Scnm1, Nxph1, Slc35a2, Abcd3, Akap1, Trdmt1, Cby1, Six6, Msx3, Stk26, Krtap5-4,
1810024B03Rik, Cfap251, Dipk2a, Cyp4f16, Lgals8, Impact, Pcdhgb5, Pex14, Dbndd2, Ccdc180, Med18, Rpl36, Cnksr3, Stau2, Itpa, Dkc1, Rasal3, Msi2, Tubgcp6, Csrnp2, Rpusd2, Sccpdh, Tmem50a, Usp6nl, Mtus2,
Marf1, Abitram, Klhl6, Fli1, N4bp2, Usp24, Tex9, Nppc, Trnp1, Gm19426, Ppa2, Prdm13, Klhl10, H2ax, Blnk, Nlrp10, Lef1, Flnb, Syne2, Aph1a, Plin2, Zfp1, Thoc3, Myo9a, Ccdc136,
Hps3, Snrpd1, Cox15, Ndrg1, Grm2, Ankrd13a, Grk2, Ift88, Oip5, Rit1, Armc9, Tm2d3, Zfp541, Nckap5l, Fbxw10, Wdr53, Chd8, Cyb5d2, Amot, Acly, Cttn, Prss57, Clba1, Prmt5, Gm20403,
Clcn2, Rab11fip1, Trav12-3, Crabp2, Dipk1b, Pdp2, Dis3, Unc5cl, Scp2, Morn5, Gm42957, Fndc8, Gm20661, Cntn2, Gcsam, H2bc3, Napa, Atf4, Pomgnt2, Serping1, Rasa1, Mustn1, Gna15, Hnrnpul1, Fcrl1,
Ahi1, Syt16, Cox7a1, Plcb1, Plk5, Zfyve27, Iqcb1, Tfcp2, Fuca1, Sez6l2, Aldh4a1, Psat1, Fcgr4, Cdc34, Use1, Kif24, Eef1a1, Prkar1b, Gm12185, Nr1h2, Gm37240, Thrb, Mtch1, Exog, B3glct,
Pld1, Emc10, Cyp2j9, Il12b, Bmp1, Slc25a23, Cd82, Gjb3, Ldb1, Ncr1, Asgr1, Spic, Cdiptos, Zfp260, Xpo6, Pus7l, Phf5a, Sde2, Adgrf1, Zcchc2, Mc5r, Rinl, Zzef1, Gca, Taf1d,
Tcp1, Gtpbp3, Zfp40, Efr3a, Spred1, Zfp503, Gm28308, Haus2, Dpagt1, Tmem131l, Btbd16, Cfap126, Pcdhgb7, Megf10, Ifi27, Nemp1, Rrm1, Pex13, Eif3f, Hdac1, Orai2, Blmh, Npepl1, Iba57, Cpne8,
Ubap2, Atp5me, Cdca3, A330017A19Rik, Atxn1l, Cdr2, Psmc1, Tub, Moap1, Zfp282, Gpr146, Rnf39, Pon3, Asxl1, Gnai2, Gclm, Fstl5, Josd2, Tlr8, Galk1, Akap10, Sdc4, Caap1, Npl, Cldn20,
Ptpn14, Arhgef3, Gtf2h1, Hgh1, Pnpt1, Itgb2, Ighj1, Bcl11b, Ifi207, Pnkd, Dna2, Ncam1, Ppcdc, Abhd5, Fdft1, Gm14403, Aasdh, Rxrb, Uqcc2, Vps37b, Fcgr3, Mrs2, Areg, Psmb1, Cdc20b,
Mapkapk2, Lactbl1, Gng4, Helt, Aldh1l1, Rgma, Esf1, Zswim2, Rabl2, Zfp949, Tmsb15b1, Syne3, Taco1, Gpd2, Nfatc2, P2rx6, Ccl25, Dusp23, Aspn, Gnpda2, Lin28a, Sorl1, Mutyh, Atp6v1g2, Arl5b,
Sephs1, Trnt1, Gucy1a1, Hsbp1, Actr10, Fhad1, Cys1, Ddx3y, Lurap1, Cmya5, Dlg5, Glul, Rprml, Rhpn2, Ift43, Fgf11, Hoxb5, Fancm, Gm10190, Ovca2, Rbm25, Arpc5l, Zfp1004, Cnot2, Usp47,
Mettl25b, Abhd4, Zfp114, Rbfa, Rchy1, Tmem158, Mafk, Rasd1, Aipl1, Dip2c, Npdc1, Smim17, Ndufb5, St3gal2, Fam124b, Rgs4, Fbxo45, Aldh2, Hddc3, Epb41l5, Rtl5, Tmem107, 3110070M22Rik, Mta2, Eva1c,
Map3k8, Fbxw5, Kif2c, Kdm5b, Prim1, Il31, Lig1, Mrm3, Mea1, Aco2, Scg5, Med12, Efcab8, Bcat2, Chek2, Arid3a, Adgre1, Dstyk, Dlx5, Adnp, Cib1, Pacrgl, Zbtb5, Vma21, Lyset,
Leprot, Tmem98, Npc1, Crispld2, Moxd2, Eif4a1, Creg1, Asrgl1, Polr2h, Slc25a29, Cetn4, Virma, Ifi35, Il27, Npr1, Sec61a2, Polr1b, Map1a, Rapgefl1, Bcr, Rpia, Zkscan4, Ca2, Dmac2, Cep126,
Tatdn2, Kdm6b, Galnt10, Tmed3, Slc25a38, Taf7, Rela, Sec22b, Sp1, Timm50, Marchf8, Eif4a2, Cnbp, Pex6, Zng1, Pfdn1, Msh2, Ylpm1, Abhd13, Nudt19, Mtnd4, Krtcap2, Ptprd, Slmap, Dag1,
Lrrc42, Itpka, Plac1, Snap23, Zfp426, Pcbp3, Cbx4, Imp3, Rmp64, Mtch2, Ddhd2, Sav1, Rictor, Rin3, Melk, Phkg2, Inpp5e, Krt8, Cbl, Rhog, Sh3bp5l, Gm14326, Them4, Gtf3c4, Zfp236,
Ptprj, Arhgap29, Slamf8, Cenpv, Cacnb2, Csk, Lpar2, Fam76b, Frmd8, Soat1, Usp1, H2aj, Slc9a6, Arpc1b, Slc25a39, Dnah7b, Gtpbp8, Pde6d, Dnttip1, Vwa3b, Rab11fip5, Acp6, Dnajc9, Ss18, Cdc42bpa,
Kansl3, Atp10a, Atp1b1, Spats1, Elob, Nucks1, Gja3, Pycard, Galt, Naif1, Mbtps2, Grip1, Mreg, Dhfr, Hs6st3, Wnt11, Spry4, Cdk7, Naxe, Prelid1, Ik, Cndp2, Usp12, Unc45a, Sptlc2,
Zbtb46, Trav14-1, Atm, Gulo, Stac, Gsdmd, Rbfox2, Coq4, Nox4, Ifi44l, Thap4, Kif3c, Srsf6, Rsbn1, Pold3, Fuca2, Ghr, Olfm3, Nasp, Mccc1, Paqr3, Hjurp, Uso1, Nfia, Gm10964,
Wasf1, Trp53rka, Cd101, Coq7, Pcnp, Lad1, Rsrc2, Pde4c, Tcf7l2, Gm10715, Prpsap1, Ext2, Nfib, Gata3un, Adam33, Isoc2a, Rgs18, Chd7, Atp8b3, Lyplal1, Insig1, Cirbp, 2310009B15Rik, Clec4d, Sf3b6,
Ddx43, Zcchc3, Rfx7, Nedd4l, Mkln1, Ctla2b, Zbtb20, Kansl2, Prnp, Khk, Recql4, Sash1, Csf3r, Hexd, Clptm1l, Rnpep, Crnkl1, Pkib, Cnnm3, Ndufaf6, Ankrd39, Tifa, Bicd2, Adra1b, Baiap3,
Ndufa12, Hax1, Rab2a, Cinp, Actg2, Fam227b, Slc39a7, Klhl36, Ska1, Rap1a, Npc2, Polr3d, Ugcg, Cdkn2aip, Birc5, Heatr1, Spns1, Mrrf, Kcnn1, Smco3, Epha1, Gm43302, Itgb7, Specc1l, Itih1,
St8sia6, Ormdl1, Zfp174, Slc22a5, Zfp128, Timm10b, Agrp, Tmub1, Shox2, Sfswap, Traf4, Togaram2, Grap, Zfp74, Sod1, Seh1l, Commd2, Nde1, Ropn1l, Ltc4s, Ttc23, Mast1, Nt5m, Rpl38, Dnase1l3,
Clcn4, Serf2, Uchl3, Rfesd, Scaf8, Fam161a, 4921504E06Rik, Btn2a2, Washc3, Akna, Elac2, Psmd13, Mettl28, Meltf, 4930519G04Rik, Gm20449, Ehbp1l1, Safb, Col27a1, Camk1g, Adcyap1, Greb1l, Noc2l, Gpr15, Trim23,
Jpt1, Lhfpl7, Zfp423, Rbms2, Ikbke, Nhlrc1, Ndufa9, Ahrr, Dmp1, Rrp9, Slc41a1, Ap1b1, Rfc2, Dop1a, B4galt7, Klf4, Asb6, Naf1, Eif2s1, Limd2, Plekhg2, Mbd4, Ppig, Resf1, Dhdh,
Kin, Ccng2, Nubp2, Lsm7, Zmpste24, Fcor, Edil3, Pes1, Klhdc9, Thnsl1, Atp5mg, Ppp1r35, Cnih2, Oxsm, Tprkb, Gpr83, Uros, Svbp, Mdc1, Mmgt1, Nfatc4, St6gal1, Etv5, Zfp777, Mcm3ap,
Fmo4, Laptm5, Dgcr2, Sipa1l1, Nrxn1, Gltp, Gbx1, Mtmr14, Nudt9, Slc41a3, Spi1, Pcdh9, Lrba, Cabp1, Sec22c, Pir, Smarca4, Dnmt3b, Psmd10, Il1b, Abi3bp, Actr3b, Anapc10, Eps15l1, Mad2l2

Transcription factor: Hdac2 (histone deacetylase 2)
